# MAP3K7 (mitogen-activated protein kinase kinase kinase 7)

Organism: Homo sapiens
Source: PTMsigDB
Category: kinase substrate sites from in vitro kinase-to-phosphosite screens

Substrates and sites (42):
- ALDOA (aldolase, fructose-bisphosphate A): T119
- ANXA5 (annexin A5): T111
- TPI1 (triosephosphate isomerase 1): S106
- SNRPC (small nuclear ribonucleoprotein polypeptide C): T11; T14
- PLIN3 (perilipin 3): S205
- ACTB (actin beta): T203
- PSMA5 (proteasome 20S subunit alpha 5): T14
- PTMA (prothymosin alpha): T8; T13
- PABPC1 (poly(A) binding protein cytoplasmic 1): Y291; Y297
- ENO1 (enolase 1): T100
- G3BP1 (G3BP stress granule assembly factor 1): S231
- SLK (STE20 like kinase): T1202
- DNAJC9 (DnaJ heat shock protein family (Hsp40) member C9): S215
- RPS11 (ribosomal protein S11): T6
- HSPD1 (heat shock protein family D (Hsp60) member 1): T105
- MAP3K7 (mitogen-activated protein kinase kinase kinase 7): T184; T187
- FADD (Fas associated via death domain): S194
- YWHAG (tyrosine 3-monooxygenase/tryptophan 5-monooxygenase activation protein gamma): T210
- RPS27A (ribosomal protein S27a): T55
- PRKDC (protein kinase, DNA-activated, catalytic subunit): T2647; T2649
- HNRNPU (heterogeneous nuclear ribonucleoprotein U): T563
- INF2 (inverted formin 2): T1206
- YWHAQ (tyrosine 3-monooxygenase/tryptophan 5-monooxygenase activation protein theta): T30
- DDX3X (DEAD-box helicase 3 X-linked): S71
- MYH9 (myosin heavy chain 9): T1151
- CHMP4B (charged multivesicular body protein 4B): T101
- PA2G4 (proliferation-associated 2G4): T386
- YWHAZ (tyrosine 3-monooxygenase/tryptophan 5-monooxygenase activation protein zeta): T232; T205
- CTTN (cortactin): T68
- STRIP1 (striatin interacting protein 1): S339
- PPFIA1 (PPFI scaffold protein A1): T572
- EIF5B (eukaryotic translation initiation factor 5B): S183
- CKB (creatine kinase B): S128
- PGAM1 (phosphoglycerate mutase 1): S118
- RAC1 (Rac family small GTPase 1): T161
- EIF4H (eukaryotic translation initiation factor 4H): S14
- HSP90AB1 (heat shock protein 90 alpha family class B member 1): T637; Y484; Y485
- TPM4 (tropomyosin 4): T237; T241
- EIF5 (eukaryotic translation initiation factor 5): T227
- HSBP1 (heat shock factor binding protein 1): T29
- FOXK1 (forkhead box K1): S445
- HSP90B1 (heat shock protein 90 beta family member 1): Y677
